Gene set: PMC10886574__F3
Species: Homo sapiens
Database: Harmonizome dataset PFOCR Pathway Figure Associations 2024
Description: Sirtuins Affect Cancer Stem Cells via Epigenetic Regulation of Autophagy (Pathway Figure Optical Character Recognition, )
Study: PMC10886574
Link: https://pfocr.wikipathways.org/figures/PMC10886574__F3.html
Set type: pathway
Association: protein-pathway associations extracted from figures in published literature
Measurement: association by literature curation

Genes (14):
MSC, CTNNB1, TET2, CXCR4, SIRT3, SIRT7, SOX2, JAK2, SIRT2, NLRP3, TET1, SIRT6, NANOG, SIRT4
